Organism: Aspergillus nidulans FGSC A4
Source: Gene Ontology annotations
Aspect: biological process
Evidence codes: IBA biological aspect of ancestor

Genes annotated directly (1):
- ANIA_00267 (putative calmodulin): involved in, IBA

Further genes annotated to more specific terms (15):
- ANIA_06732 (putative cytokinesis EF-hand protein Cdc4)
- rhoC
- ANIA_08831 (amphiphysin-like protein RVS161)
- sepH
- acnA
- ANIA_07707 (alpha-actinin, sarcomeric (f-actin cross linking protein))
- chsA (chitin synthase class I)
- ANIA_05686 (tropomyosin tpmA)
- ANIA_04706 (type II myosin)
- ANIA_04963 (formin-binding protein HOF1)
- pfy1 (profilin)
- ANIA_09463 (putative Ras GTPase activating protein)
- ANIA_00113 (protein bud3)
- ANIA_11104 (WASP family protein)
- sepA

GO term: actomyosin structure organization
A process that is carried out at the cellular level which results in the assembly, arrangement of constituent parts, or disassembly of cytoskeletal structures containing both actin and myosin or paramyosin. The myosin may be organized into filaments.
Identifier: GO:0031032
Synonyms: actomyosin organization; actomyosin structure organisation
Parent terms: is a actin cytoskeleton organization
Child terms with annotated genes: actomyosin contractile ring organization (15)
